PMC3319919 F2
Homo sapiens, Enrichr library PFOCR Pathways 2023

Study: PMC3319919
Set type: genes read from a pathway figure of a published paper
Resource: https://pfocr.wikipathways.org/

Genes (38):
- BIRC2 (baculoviral IAP repeat containing 2)
- C3 (complement C3)
- C6 (complement C6)
- CASP9 (caspase 9)
- CFB (complement factor B)
- CHUK (component of inhibitor of nuclear factor kappa B kinase complex)
- CTSC (cathepsin C)
- CTSD (cathepsin D)
- CTSK (cathepsin K)
- EBP (EBP cholestenol delta-isomerase)
- F5 (coagulation factor V)
- FGA (fibrinogen alpha chain)
- FGB (fibrinogen beta chain)
- IKBKB (inhibitor of nuclear factor kappa B kinase subunit beta)
- IKBKG (inhibitor of nuclear factor kappa B kinase regulatory subunit gamma)
- IL10 (interleukin 10)
- IL1B (interleukin 1 beta)
- IRAK1 (interleukin 1 receptor associated kinase 1)
- IRAK3 (interleukin 1 receptor associated kinase 3)
- IRAK4 (interleukin 1 receptor associated kinase 4)
- MAL (mal, T cell differentiation protein (MAL blood group))
- MMP13 (matrix metallopeptidase 13)
- MMP9 (matrix metallopeptidase 9)
- MYB (MYB proto-oncogene, transcription factor)
- MYC (MYC proto-oncogene, bHLH transcription factor)
- MYD88 (MYD88 innate immune signal transduction adaptor)
- NCF1 (neutrophil cytosolic factor 1)
- PSMB4 (proteasome 20S subunit beta 4)
- PSME2 (proteasome activator subunit 2)
- SLC30A1 (solute carrier family 30 member 1)
- TAB1 (TGF-beta activated kinase 1 (MAP3K7) binding protein 1)
- TAB2 (TGF-beta activated kinase 1 (MAP3K7) binding protein 2)
- TAB3 (TGF-beta activated kinase 1 (MAP3K7) binding protein 3)
- TBK1 (TANK binding kinase 1)
- TICAM1 (TIR domain containing adaptor molecule 1)
- TIRAP (TIR domain containing adaptor protein)
- TOLLIP (toll interacting protein)
- TRAF6 (TNF receptor associated factor 6)
